# heart trabecula formation

Organism: Homo sapiens
Source: Harmonizome dataset GO Biological Process Annotations 2023
Set type: biological process
Association: gene-biological process associations from curated gene annotations
Measurement: association by literature curation

The process of creating a trabecula in the heart. A trabecula is a tissue element in the form of a small beam, strut or rod. (Gene Ontology, GO_0060347)

Genes (7):
BMP10, TGFBR3, ADGRG6, POLR2D, FKBP1A, TEK, HEY1

Link: http://amigo.geneontology.org/amigo/term/GO_0060347
